# Odontogenic Cysts

Organism: Rattus norvegicus
Source: Rat Genome Database disease ontology annotations
Evidence codes: ISO sequence orthology

Cysts found in the jaws and arising from epithelium involved in tooth formation. They include follicular cysts (e.g., primordial cyst, dentigerous cyst, multilocular cyst), lateral periodontal cysts, and radicular cysts. They may become keratinized (odontogenic keratocysts). Follicular cysts may give rise to ameloblastomas and, in rare cases, undergo malignant transformation.

Genes annotated directly (1):
- Smad4 (SMAD family member 4): ISO PMID:19703995

Further genes annotated to more specific terms (12):
Ccl2, Ccl7, Ccr2, Gli1, Gli2, Ptch1, Ptch2, Pth, Shh, Smo, Sufu, Wbp1l

Identifier: DOID:9002504
Synonyms: Keratocyst; Keratocysts; Odontogenic Cyst
Parent terms: is a Jaw Cysts
Child terms with annotated genes: nevoid basal cell carcinoma syndrome (9); Periodontal Cyst (3)
